Organism: Homo sapiens
Source: Harmonizome dataset GO Molecular Function Annotations 2015
Set type: molecular function

Genes (66):
ALB, ALOX5AP, APOE, APOM, CAT, CCS, CLIC2, CYGB, DUOX1, DUOX2, EPX, FABP1, GPX1, GPX2, GPX3, GPX4, GPX5, GPX6, GPX7, GPX8, GSR, GSTK1, GSTO1, GSTO2, GSTT1,
GSTZ1, HBB, HP, IPCEF1, IYD, LPO, LTC4S, MGST1, MGST2, MGST3, MPO, MT3, NQO1, NXN, PARK7, PRDX1, PRDX2, PRDX3, PRDX4, PRDX5, PRDX6, PRXL2A, PTGS1, PTGS2, PXDN,
PXDNL, S100A9, SELENOS, SELENOW, SOD1, SOD2, SOD3, SRXN1, TP53INP1, TPO, TXNDC17, TXNDC2, TXNRD1, TXNRD2, TXNRD3, UBIAD1

Gene list: antioxidant activity
Inhibition of the reactions brought about by dioxygen (O2) or peroxides. Usually the antioxidant is effective because it can itself be more easily oxidized than the substance protected. The term is often applied to components that can trap free radicals, thereby breaking the chain reaction that normally leads to extensive biological damage. (Gene Ontology, GO_0016209)
Link: http://amigo.geneontology.org/amigo/term/GO:0016209
